GO term: positive regulation of response to endoplasmic reticulum stress
Species: Homo sapiens
Database: Gene Ontology annotations
Description: Any process that activates or increases the frequency, rate or extent of response to endoplasmic reticulum stress.
Identifier: GO:1905898
Synonyms: positive regulation of cellular response to endoplasmic reticulum stress; positive regulation of ER stress response; positive regulation of response to ER stress; up regulation of cellular response to endoplasmic reticulum stress; up regulation of ER stress response; up regulation of response to endoplasmic reticulum stress
Parent terms: is a positive regulation of cellular process; is a positive regulation of response to stimulus; is a regulation of response to endoplasmic reticulum stress
Regulates: positively regulates response to endoplasmic reticulum stress
Child terms with annotated genes: positive regulation of endoplasmic reticulum unfolded protein response (13); positive regulation of endoplasmic reticulum stress-induced intrinsic apoptotic signaling pathway (9); positive regulation of ERAD pathway (19)
Aspect: biological process
Evidence codes: IDA direct assay; IMP mutant phenotype; ISS sequence or structural similarity

Genes annotated directly (3):
- APP (amyloid beta precursor protein): involved in, IDA PMID:21803450
- FCGR2B (Fc gamma receptor IIb): involved in, ISS (occurs in cerebral cortex neuron; part of cellular response to amyloid-beta) PMID:23921129
- SHISA5 (shisa family member 5): involved in, IMP PMID:39946235

Further genes annotated to more specific terms (37):
- AGR2 (anterior gradient 2, protein disulphide isomerase family member)
- ATF6 (activating transcription factor 6)
- ATXN3 (ataxin 3)
- ATXN3L (ataxin 3 like)
- BAG6 (BAG cochaperone 6)
- BAK1 (BCL2 antagonist/killer 1)
- BAX (BCL2 associated X, apoptosis regulator)
- BBC3 (BCL2 binding component 3)
- BCAP31 (B cell receptor associated protein 31)
- BCL2L11 (BCL2 like 11)
- BOK (BCL2 family apoptosis regulator BOK)
- CAV1 (caveolin 1)
- DAB2IP (DAB2 interacting protein)
- DDIT3 (DNA damage inducible transcript 3)
- ERN1 (endoplasmic reticulum to nucleus signaling 1)
- HERPUD1 (homocysteine inducible ER protein with ubiquitin like domain 1)
- NCK1 (NCK adaptor protein 1)
- NCK2 (NCK adaptor protein 2)
- NFE2L2 (NFE2 like bZIP transcription factor 2)
- PIK3R1 (phosphoinositide-3-kinase regulatory subunit 1)
- PMAIP1 (phorbol-12-myristate-13-acetate-induced protein 1)
- PTPN1 (protein tyrosine phosphatase non-receptor type 1)
- RNF183 (ring finger protein 183)
- RNF185 (ring finger protein 185)
- RNFT1 (ring finger protein, transmembrane 1)
- RNFT2 (ring finger protein, transmembrane 2)
- SGTA (small glutamine rich tetratricopeptide repeat co-chaperone alpha)
- SIK2 (salt inducible kinase 2)
- SIRT1 (sirtuin 1)
- STUB1 (STIP1 homology and U-box containing protein 1)
- TMEM259 (transmembrane protein 259)
- TMEM33 (transmembrane protein 33)
- TMX1 (thioredoxin related transmembrane protein 1)
- UBQLN1 (ubiquilin 1)
- UBQLN2 (ubiquilin 2)
- USP13 (ubiquitin specific peptidase 13)
- XBP1 (X-box binding protein 1)
